Organism: Arabidopsis thaliana
Source: Gene Ontology annotations
Aspect: biological process
Evidence codes: IBA biological aspect of ancestor; IGI genetic interaction; IMP mutant phenotype

Genes annotated directly (2):
- NAC086 (NAC domain containing protein 86): acts upstream of or within, IGI with NAC045 PMID:25081480 | involved in, IBA
- NAC045 (NAC domain containing protein 45): acts upstream of or within, IMP PMID:25081480 | involved in, IBA

GO term: sieve element enucleation
The process in which nucleated precursor cells lose their nucleus as part of sieve element differentiation. The nuclear contents are released and degraded in the cytoplasm at the same time as other organelles are rearranged and the cytosol is degraded.
Identifier: GO:0090602
Parent terms: is a enucleation; part of sieve element differentiation
